# mCRD-mediated mRNA stability complex

Organism: Bos taurus
Source: Gene Ontology annotations
Aspect: cellular component
Evidence codes: IBA biological aspect of ancestor; IEA electronic annotation

A protein complex that binds to, and promotes stabilization of, mRNA molecules containing the major coding region instability determinant (mCRD) by bridging the mCRD domain and the poly(A) tail of the mRNA. In human, it consists of CSDE1, HNRPD, PABPC1, PAIP1 and SYNCRIP.

Genes annotated directly (4):
- CSDE1 (cold shock domain containing E1): part of, IBA; IEA
- HNRNPD (heterogeneous nuclear ribonucleoprotein D): part of, IEA
- PABPC1 (poly(A) binding protein cytoplasmic 1): part of, IEA
- SYNCRIP (synaptotagmin binding cytoplasmic RNA interacting protein): part of, IEA

Identifier: GO:0106002
Synonyms: major coding region determinant of instability-mediated mRNA stability complex; major coding region instability determinant-mediated mRNA stability complex; major coding region instability determinant-poly(A)-bridging complex; major coding-region determinant of instability - poly(A) tail-bridging complex; mCRD-poly(A)-bridging complex
Parent terms: is a protein-containing complex; part of cytosol
